Phenotype: Keratoconus
Species: Homo sapiens
Database: Human Phenotype Ontology gene annotations
Description: A cone-shaped deformity of the cornea characterized by the presence of corneal distortion secondary to thinning of the apex.
Identifier: HP:0000563
Synonyms: Bulging cornea; Conical cornea
Parent terms: is a Decreased corneal thickness; is a Increased corneal curvature

Genes with this phenotype in their diseases (144):
- ABCA12 (ATP binding cassette subfamily A member 12): Lamellar ichthyosis (ORPHA:313, very rare)
- ABCA4 (ATP binding cassette subfamily A member 4): Retinitis pigmentosa (ORPHA:791, frequent)
- AGBL5 (AGBL carboxypeptidase 5): Retinitis pigmentosa (ORPHA:791, frequent)
- AHI1 (Abelson helper integration site 1): Retinitis pigmentosa (ORPHA:791, frequent)
- AHR (aryl hydrocarbon receptor): Retinitis pigmentosa (ORPHA:791, frequent)
- AIPL1 (AIP like 1 HSP90 co-chaperone): Leber congenital amaurosis (ORPHA:65, frequent); Leber congenital amaurosis 4 (OMIM:604393, occasional)
- ALMS1 (ALMS1 centrosome and basal body associated protein): Leber congenital amaurosis (ORPHA:65, frequent)
- ALOX12B (arachidonate 12-lipoxygenase, 12R type): Lamellar ichthyosis (ORPHA:313, very rare)
- ALOXE3 (arachidonate epidermal lipoxygenase 3): Lamellar ichthyosis (ORPHA:313, very rare)
- ANTXR1 (ANTXR cell adhesion molecule 1): GAPO syndrome (OMIM:230740); GAPO syndrome (ORPHA:2067, frequent)
- AP1B1 (adaptor related protein complex 1 subunit beta 1): ichthyosiform erythroderma, corneal involvement, and hearing loss (OMIM:242150)
- ARHGEF18 (Rho/Rac guanine nucleotide exchange factor 18): Retinitis pigmentosa (ORPHA:791, frequent)
- ARL2BP (ARF like GTPase 2 binding protein): Retinitis pigmentosa (ORPHA:791, frequent)
- ARL3 (ARF like GTPase 3): Retinitis pigmentosa (ORPHA:791, frequent)
- ARL6 (ARF like GTPase 6): Retinitis pigmentosa (ORPHA:791, frequent)
- ASPRV1 (aspartic peptidase retroviral like 1): Lamellar ichthyosis (ORPHA:313, very rare)
- BBS1 (Bardet-Biedl syndrome 1): Retinitis pigmentosa (ORPHA:791, frequent)
- BBS2 (Bardet-Biedl syndrome 2): Retinitis pigmentosa (ORPHA:791, frequent)
- BEST1 (bestrophin 1): Retinitis pigmentosa (ORPHA:791, frequent)
- CA4 (carbonic anhydrase 4): Retinitis pigmentosa (ORPHA:791, frequent)
- CABP4 (calcium binding protein 4): Leber congenital amaurosis (ORPHA:65, frequent)
- CC2D2A (coiled-coil and C2 domain containing 2A): Retinitis pigmentosa (ORPHA:791, frequent)
- CDHR1 (cadherin related family member 1): Retinitis pigmentosa (ORPHA:791, frequent)
- CEP290 (centrosomal protein 290): Leber congenital amaurosis (ORPHA:65, frequent)
- CERKL (CERK like autophagy regulator): Retinitis pigmentosa (ORPHA:791, frequent)
- CFAP20 (cilia and flagella associated protein 20): Retinitis pigmentosa (ORPHA:791, frequent)
- CFAP418 (cilia and flagella associated protein 418): Retinitis pigmentosa (ORPHA:791, frequent)
- CLN3 (CLN3 lysosomal/endosomal transmembrane protein, battenin): retinitis pigmentosa 101 (OMIM:621548, 1/12)
- CLRN1 (clarin 1): Retinitis pigmentosa (ORPHA:791, frequent)
- CNGA1 (cyclic nucleotide gated channel subunit alpha 1): Retinitis pigmentosa (ORPHA:791, frequent)
- CNGB1 (cyclic nucleotide gated channel subunit beta 1): Retinitis pigmentosa (ORPHA:791, frequent)
- COL3A1 (collagen type III alpha 1 chain): autosomal dominant Ehlers-Danlos syndrome, vascular type (OMIM:130050); Vascular Ehlers-Danlos syndrome (ORPHA:286, very rare)
- COQ8B (coenzyme Q8B): Retinitis pigmentosa (ORPHA:791, frequent)
- CRB1 (crumbs cell polarity complex component 1): Leber congenital amaurosis (ORPHA:65, frequent); Retinitis pigmentosa (ORPHA:791, frequent); Leber congenital amaurosis 8 (OMIM:613835, 2/19)
- CRX (cone-rod homeobox): Leber congenital amaurosis (ORPHA:65, frequent); Retinitis pigmentosa (ORPHA:791, frequent); Leber congenital amaurosis 7 (OMIM:613829)
- CYP4F22 (cytochrome P450 family 4 subfamily F member 22): Lamellar ichthyosis (ORPHA:313, very rare)
- DHDDS (dehydrodolichyl diphosphate synthase subunit): Retinitis pigmentosa (ORPHA:791, frequent)
- DHX38 (DEAH-box helicase 38): Retinitis pigmentosa (ORPHA:791, frequent)
- EYS (EGF-like photoreceptor maintenance factor): Retinitis pigmentosa (ORPHA:791, frequent)
- FAM161A (FAM161 centrosomal protein A): Retinitis pigmentosa (ORPHA:791, frequent)
- FSCN2 (fascin actin-bundling protein 2, retinal): Retinitis pigmentosa (ORPHA:791, frequent)
- FSD1L (fibronectin type III and SPRY domain containing 1 like): Retinitis pigmentosa (ORPHA:791, frequent)
- GDF6 (growth differentiation factor 6): Leber congenital amaurosis (ORPHA:65, frequent)
- GLI3 (GLI family zinc finger 3): Greig cephalopolysyndactyly syndrome (OMIM:175700, 1/1)
- GNB5 (G protein subunit beta 5): GNB5-related intellectual disability-cardiac arrhythmia syndrome (ORPHA:542306, occasional)
- GUCA1B (guanylate cyclase activator 1B): Retinitis pigmentosa (ORPHA:791, frequent)
- GUCY2D (guanylate cyclase 2D, retinal): Leber congenital amaurosis (ORPHA:65, frequent); Leber congenital amaurosis 1 (OMIM:204000, 3/5)
- HGSNAT (heparan-alpha-glucosaminide N-acetyltransferase): Retinitis pigmentosa (ORPHA:791, frequent)
- HKDC1 (hexokinase domain containing 1): Retinitis pigmentosa (ORPHA:791, frequent)
- HRAS (HRas proto-oncogene, GTPase): Costello syndrome (ORPHA:3071, frequent)
- IDH3A (isocitrate dehydrogenase (NAD(+)) 3 catalytic subunit alpha): Retinitis pigmentosa (ORPHA:791, frequent)
- IDH3B (isocitrate dehydrogenase (NAD(+)) 3 non-catalytic subunit beta): Retinitis pigmentosa (ORPHA:791, frequent)
- IFT140 (intraflagellar transport 140): Leber congenital amaurosis (ORPHA:65, frequent); Retinitis pigmentosa (ORPHA:791, frequent)
- IFT172 (intraflagellar transport 172): Retinitis pigmentosa (ORPHA:791, frequent)
- IFT43 (intraflagellar transport 43): Retinitis pigmentosa (ORPHA:791, frequent)
- IFT88 (intraflagellar transport 88): Retinitis pigmentosa (ORPHA:791, frequent)
- IMPDH1 (inosine monophosphate dehydrogenase 1): Leber congenital amaurosis (ORPHA:65, frequent); Retinitis pigmentosa (ORPHA:791, frequent)
- IMPG1 (interphotoreceptor matrix proteoglycan 1): Retinitis pigmentosa (ORPHA:791, frequent)
- IMPG2 (interphotoreceptor matrix proteoglycan 2): Retinitis pigmentosa (ORPHA:791, frequent)
- IQCB1 (IQ motif containing B1): Leber congenital amaurosis (ORPHA:65, frequent)
- ITPR1 (inositol 1,4,5-trisphosphate receptor type 1): spinocerebellar ataxia type 29 (OMIM:117360, 1/1)
- KCNJ13 (potassium inwardly rectifying channel subfamily J member 13): Leber congenital amaurosis (ORPHA:65, frequent)
- KIAA1549 (KIAA1549): Retinitis pigmentosa (ORPHA:791, frequent)
- KIZ (kizuna centrosomal protein): Retinitis pigmentosa (ORPHA:791, frequent)
- KLHL7 (kelch like family member 7): Retinitis pigmentosa (ORPHA:791, frequent)
- LCA5 (lebercilin LCA5): Leber congenital amaurosis (ORPHA:65, frequent)
- LIPN (lipase family member N): Lamellar ichthyosis (ORPHA:313, very rare)
- LMX1B (LIM homeobox transcription factor 1 beta): nail-patella syndrome (OMIM:161200)
- LRAT (lecithin retinol acyltransferase): Leber congenital amaurosis (ORPHA:65, frequent); Retinitis pigmentosa (ORPHA:791, frequent)
- LRRC8C (leucine rich repeat containing 8 VRAC subunit C): telangiectasia, impaired intellectual development, microcephaly, metaphyseal dysplasia, eye abnormalities, and short stature (OMIM:621056, 1/2)
- MAK (male germ cell associated kinase): Retinitis pigmentosa (ORPHA:791, frequent)
- MERTK (MER proto-oncogene, tyrosine kinase): Retinitis pigmentosa (ORPHA:791, frequent)
- MIR184 (microRNA 184): EDICT syndrome (OMIM:614303, 18/18)
- NEK2 (NIMA related kinase 2): Retinitis pigmentosa (ORPHA:791, frequent)
- NIPAL4 (NIPA like domain containing 4): Lamellar ichthyosis (ORPHA:313, very rare)
- NMNAT1 (nicotinamide nucleotide adenylyltransferase 1): Leber congenital amaurosis (ORPHA:65, frequent); Leber congenital amaurosis 9 (OMIM:608553, 1/8)
- NR2E3 (nuclear receptor subfamily 2 group E member 3): Retinitis pigmentosa (ORPHA:791, frequent)
- NR2F1 (nuclear receptor subfamily 2 group F member 1): Optic atrophy-intellectual disability syndrome (ORPHA:401777, very rare)
- NRAS (NRAS proto-oncogene, GTPase): Noonan syndrome 6 (OMIM:613224, 1/11)
- NRL (neural retina leucine zipper): Retinitis pigmentosa (ORPHA:791, frequent)
- OFD1 (OFD1 centriole and centriolar satellite protein): Retinitis pigmentosa (ORPHA:791, frequent)
- OTX2 (orthodenticle homeobox 2): Leber congenital amaurosis (ORPHA:65, frequent)
- PCARE (photoreceptor cilium actin regulator): Retinitis pigmentosa (ORPHA:791, frequent)
- PCYT1A (phosphate cytidylyltransferase 1A, choline): Leber congenital amaurosis (ORPHA:65, frequent)
- PDE6A (phosphodiesterase 6A): Retinitis pigmentosa (ORPHA:791, frequent)
- PDE6B (phosphodiesterase 6B): Retinitis pigmentosa (ORPHA:791, frequent)
- PDE6G (phosphodiesterase 6G): Retinitis pigmentosa (ORPHA:791, frequent)
- PIEZO2 (piezo type mechanosensitive ion channel component 2): arthrogryposis- oculomotor limitation-electroretinal anomalies syndrome (OMIM:108145)
- PLOD1 (procollagen-lysine,2-oxoglutarate 5-dioxygenase 1): Ehlers-Danlos syndrome, kyphoscoliotic type 1 (OMIM:225400)
- POMGNT1 (protein O-linked mannose N-acetylglucosaminyltransferase 1 (beta 1,2-)): Retinitis pigmentosa (ORPHA:791, frequent)
- PRCD (photoreceptor disc component): Retinitis pigmentosa (ORPHA:791, frequent)
- PRDM5 (PR/SET domain 5): brittle cornea syndrome 2 (OMIM:614170, 5/8); Brittle cornea syndrome (ORPHA:90354, frequent)
- PROM1 (prominin 1): Retinitis pigmentosa (ORPHA:791, frequent)
- PRPF3 (pre-mRNA processing factor 3): Retinitis pigmentosa (ORPHA:791, frequent)
- PRPF31 (pre-mRNA processing factor 31): Retinitis pigmentosa (ORPHA:791, frequent)
- PRPF4 (pre-mRNA splicing tri-snRNP complex factor PRPF4): Retinitis pigmentosa (ORPHA:791, frequent)
- PRPF6 (pre-mRNA processing factor 6): Retinitis pigmentosa (ORPHA:791, frequent)
- PRPF8 (pre-mRNA processing factor 8): Retinitis pigmentosa (ORPHA:791, frequent)
- PRPH2 (peripherin 2): Leber congenital amaurosis (ORPHA:65, frequent); Retinitis pigmentosa (ORPHA:791, frequent)
- RBP3 (retinol binding protein 3): Retinitis pigmentosa (ORPHA:791, frequent)
- RD3 (RD3 regulator of GUCY2D): Leber congenital amaurosis (ORPHA:65, frequent)
- RDH12 (retinol dehydrogenase 12): Leber congenital amaurosis (ORPHA:65, frequent); Retinitis pigmentosa (ORPHA:791, frequent)
- REEP6 (receptor accessory protein 6): Retinitis pigmentosa (ORPHA:791, frequent)
- RGR (retinal G protein coupled receptor): Retinitis pigmentosa (ORPHA:791, frequent)
- RHO (rhodopsin): Retinitis pigmentosa (ORPHA:791, frequent)
- RLBP1 (retinaldehyde binding protein 1): Retinitis pigmentosa (ORPHA:791, frequent)
- RNU4-2 (RNA, U4 small nuclear 2): Retinitis pigmentosa (ORPHA:791, frequent)
- RNU6-1 (RNA, U6 small nuclear 1): Retinitis pigmentosa (ORPHA:791, frequent)
- RNU6-2 (RNA, U6 small nuclear 2): Retinitis pigmentosa (ORPHA:791, frequent)
- RNU6-8 (RNA, U6 small nuclear 8): Retinitis pigmentosa (ORPHA:791, frequent)
- RNU6-9 (RNA, U6 small nuclear 9): Retinitis pigmentosa (ORPHA:791, frequent)
- ROM1 (retinal outer segment membrane protein 1): Retinitis pigmentosa (ORPHA:791, frequent)
- RP1 (RP1 axonemal microtubule associated): Retinitis pigmentosa (ORPHA:791, frequent)
- RP1L1 (RP1 like 1): Retinitis pigmentosa (ORPHA:791, frequent)
- RP2 (RP2 activator of ARL3 GTPase): Retinitis pigmentosa (ORPHA:791, frequent)
- RP9 (RP9 pre-mRNA splicing factor): Retinitis pigmentosa (ORPHA:791, frequent)
- RPE65 (retinoid isomerohydrolase RPE65): Leber congenital amaurosis (ORPHA:65, frequent); Retinitis pigmentosa (ORPHA:791, frequent)
- RPGR (retinitis pigmentosa GTPase regulator): Retinitis pigmentosa (ORPHA:791, frequent)
- RPGRIP1 (RPGR interacting protein 1): Leber congenital amaurosis (ORPHA:65, frequent); Leber congenital amaurosis 6 (OMIM:613826, 1/15)
- SAG (S-antigen visual arrestin): Retinitis pigmentosa (ORPHA:791, frequent)
- SAXO6 (stabilizer of axonemal microtubules 6): Retinitis pigmentosa (ORPHA:791, frequent)
- SCAPER (S-phase cyclin A associated protein in the ER): Retinitis pigmentosa (ORPHA:791, frequent)
- SDR9C7 (short chain dehydrogenase/reductase family 9C member 7): Lamellar ichthyosis (ORPHA:313, very rare)
- SEMA4A (semaphorin 4A): Retinitis pigmentosa (ORPHA:791, frequent)
- SLC2A10 (solute carrier family 2 member 10): arterial tortuosity syndrome (OMIM:208050, 3/14); Arterial tortuosity syndrome (ORPHA:3342, occasional)
- SLC7A14 (solute carrier family 7 member 14): Retinitis pigmentosa (ORPHA:791, frequent)
- SNRNP200 (small nuclear ribonucleoprotein U5 subunit 200): Retinitis pigmentosa (ORPHA:791, frequent)
- SPATA7 (spermatogenesis associated 7): Leber congenital amaurosis (ORPHA:65, frequent); Retinitis pigmentosa (ORPHA:791, frequent)
- SULT2B1 (sulfotransferase family 2B member 1): Lamellar ichthyosis (ORPHA:313, very rare)
- TGM1 (transglutaminase 1): Lamellar ichthyosis (ORPHA:313, very rare)
- TMEM216 (transmembrane protein 216): Retinitis pigmentosa (ORPHA:791, frequent)
- TOPORS (TOP1 binding arginine/serine rich protein, E3 ubiquitin ligase): Retinitis pigmentosa (ORPHA:791, frequent)
- TTC8 (tetratricopeptide repeat domain 8): Retinitis pigmentosa (ORPHA:791, frequent)
- TUB (TUB bipartite transcription factor): Retinitis pigmentosa (ORPHA:791, frequent)
- TUBA3D (tubulin alpha 3d): keratoconus 9 (OMIM:617928, 4/4)
- TUBB4B (tubulin beta 4B class IVb): Leber congenital amaurosis (ORPHA:65, frequent)
- TULP1 (TUB like protein 1): Leber congenital amaurosis (ORPHA:65, frequent); Retinitis pigmentosa (ORPHA:791, frequent)
- USH2A (usherin): Retinitis pigmentosa (ORPHA:791, frequent)
- USP45 (ubiquitin specific peptidase 45): Leber congenital amaurosis (ORPHA:65, frequent)
- VSX1 (visual system homeobox 1): keratoconus 1 (OMIM:148300)
- ZEB1 (zinc finger E-box binding homeobox 1): posterior polymorphous corneal dystrophy 3 (OMIM:609141, 1/1)
- ZNF408 (zinc finger protein 408): Retinitis pigmentosa (ORPHA:791, frequent)
- ZNF469 (zinc finger protein 469): brittle cornea syndrome 1 (OMIM:229200); Brittle cornea syndrome (ORPHA:90354, frequent)
- ZNF513 (zinc finger protein 513): Retinitis pigmentosa (ORPHA:791, frequent)

Genes in whose patients this phenotype was looked for and not seen (2):
- RPE65 : Leber congenital amaurosis 2 (OMIM:204100, 0/1)
- EMILIN1 (elastin microfibril interfacer 1): arterial tortuosity-bone fragility syndrome (OMIM:620908, 0/4)
